Organism: Homo sapiens
Source: ChEA3 tissue library, prostate
Content: genes co-expressed with the factor in samples of this tissue

Co-expressed genes (300):
MTHFD2P1, CELF4, MINAR2, GPR85, RPS3AP46, PTGIR, CHST5, PDGFA, SCUBE1, KLLN, RP1-34L19.1, PPIL6, NIFKP4, CRB1, AC016712.1, BNIP3P28, MRPS17P1, FAM76A, SLC22A11, AICDA, ADAM29, FGF8, AC004386.4, AC005281.1, CTD-2062F14.2,
ISLR2, AGBL4, RP11-15G8.1, BEND2, RP11-34P1.1, ABC7-42418200C9.1, CD47, PPM1N, AC091493.1, HMGN1P14, PGBD4, DYDC1, HRH4, LRTM1, CCBE1, ZNF688, CD3G, ACSBG1, AC006509.7, PCDHB1, GPR37L1, E2F3P2, SLC5A10, TIPE3, PHKA1P1,
GPM6A, SPMIP5, UNGP1, STKLD1, MSX1, OVCH1, EFCAB5, MOBP, RIPPLY3, MTND2P12, RP11-444E17.6, GPR83, SEC14L5, SLC26A8, GPR132, RP11-93O17.2, RAET1E, KCTD19, RP11-113I24.1, RPGRIP1, DDX50P1, RP5-994D16.11, CYP2B6, SLC25A48, AL137164.1,
RP11-43P5.1, SLC36A2, MPP4, CCNB3P1, CEACAM8, RPS6P20, KCNG4, CTSW, DPPA4, GPR35, MIXL1, YWHAQP5, RP11-791G16.2, RP11-354K4.1, OLA1P2, C10orf67, CHIAP2, NDST3, NCALD, RP1-317E23.6, SINHCAFP3, RP13-130D24.1, KCNJ3, STAG2, CTC-543D15.1,
CLEC4E, OR7D2, MEFV, RP11-2I17.1, PHACTR1, ZNF284, TEDDM1, TRIML2, PARD6B, GSTT4, GLB1L, AC008686.1, SPG7, SCN11A, AC005752.10, RPL12P13, ERN2, CNGB1, AC019109.1, LYPD5, P2RX7, CFAP92, SLC24A4, PACRG, EFR3B,
TBXA2R, RP11-44D5.1, SYNPO2L, FAAP20, GOLGA6L7, IZUMO2, CNEP1R1, BCL2L14, IZUMO1, CPEB1, CCDC62, DUSP28, CCDC27, ATP6AP1L, ZNF788P, TMEM191C, CLEC3A, ITPRIPL1, BCDIN3D, SLC16A10, CSF2RA, SPATA17, FUT2BP, CELF5, KANK3,
CTD-2026D20.3, DRD4, PRELID3A, POU5F1, ASB18, CTB-167G5.6, RP5-961K14.2, GRK7, SULT1A1, TRMT9B, IL10, GSDMA, BTBD9, RP11-310N16.1, MYO3B, ABHD1, CHRNB4, PRR23C, VENTXP4, SCARF1, ZNF826P, MAFF, RAD54L2, TNFRSF13C, RP11-503N18.5,
LAX1, LCMT2, TBCAP2, CLEC17A, TCEANC, LLNLF-187D8.1, ZNF563, PRRG3, TNIP3, RBMX2P3, HRG, ZG16, ZNF570, RTBDN, ATP5MGL, CFAP107, TRIM72, RP11-473P24.2, DELEC1, TMEM53, GS1-165B14.2, CEP104, NPB, TRMT10B, RNASEH2B,
DPP6, PLEKHA3, UPB1, RPL21P122, FBXO48, PPARA, CCNB1IP1P1, AMD1P4, KIF6, FLT3LG, AL354828.1, AIPL1, SYT14, DLEC1, CRIPTO3, ZNF20, ZNF414, RP11-266I3.1, CTD-2369P2.10, LRRD1, NMNAT1, RP11-1016B18.1, TCERG1L, NCMAP, EFCAB10,
TMEM266, RP11-820K3.2, PRPF38B, C1orf167, RP11-350G24.2, AC083899.1, GRK4, LIN28A, RP11-624J6.2, SLC25A6P3, CALR4P, ZNF835, ZNF114, NQO2, FAM221B, CHRM5, AP003068.18, RP11-330C7.3, HS3ST3B1, PCDH9, ARHGAP42P4, HSPB9, SAG, MYL10, P2RX3,
AC010287.1, ZFP82, PSORS1C1, ST8SIA5, DDX25, SLC28A2, CTD-3105H18.18, ANKS4B, AC012454.4, TMEM213, GOLGA6L22, NIM1K, PDE6B, GJD4, SVOP, FTLP10, AC111200.2, SLC25A53, C12orf43, AC129778.2, AARD, LRRC37A5P, CDHR4, SNHG33, RP13-15M17.1,
UBE3D, C12orf60, RP11-302B13.5, MTCO1P25, C5orf63, RP1-224A6.8, CTD-2521M24.4, ZNF99, RPL6P2, C8orf74, NR1I3, SERPINB10, GAPDHP27, C8orf44, NABP1, PSPN, HVCN1, NENFP1, STOML1, CD209, KCNJ15, MTND4P30, CFAP97D1, HSPE1P10, KLRG1

Transcription factor: GCM1 (GCM transcription factor 1)
